Transcription factor: NKX1-2 (NK1 homeobox 2)
Species: Homo sapiens
Database: ChEA3 tissue library, lymphatic
Content: genes co-expressed with the factor in samples of this tissue

Co-expressed genes (300):
SAA4, F13B, KRT16P2, SLCO1B3, ALB, RP11-35N6.6, KRT16P1, TM6SF2, MASP1, SERPINC1, UGT1A9, KRT16P3, KNG1, PON3, FETUB, CYP17A1, UGT2B10, ANXA10, UGT1A3, AKR1B10, OPRPN, AFP, DDX43P3, MUC6, HAPLN4,
RTP3, DKK4, PAPPA2, F11, CGA, AC010091.1, LELP1, APOH, AZGP1, ADH1A, TM4SF5, TFR2, TTR, CPB2, RP11-404G16.2, RBP4, DAO, NR1I2, AHSG, MTTP, MLXIPL, GPRC5C, TDO2, FGL1, GDF15,
SLC6A13, GSTA1, CLDN15, SLCO1C1, NKX2-2, HGFAC, CYP8B1, KLKB1, PON1, LECT2, SERPINA4, ANGPTL3, RP11-618I10.2, UNC5D, VIL1, FOXA3, TAFA5, GAMT, P2RX2, AKR1C4, GALNT9, ADH1C, PFKFB1, APOC3, AFM,
ADH4, PFN1P11, F2, GYS2, UGT1A4, SLC1A2, APOA1, SLC10A1, FTCD, PRODH2, PIPOX, ASGR1, DCXR, RP11-618I10.1, CES2, ITIH1, APOC4, AADAC, PLG, AC005077.14, F9, ARID3C, ASB17, AC007326.12, ANGPTL8,
FMO5, ANG, AC007325.4, CCL16, KCNC2, TAT, PPP1R3G, PAK3, FAM47E-STBD1, GLTPD2, SLC17A4, CCL15, LINC03041, AKAIN1, FMO3, SLC67A1, AOC4P, C8G, AS3MT, NRTN, RP11-132A1.6, C3orf85, SLC6A11, ACOX2, AKR1B10P1,
APOA5, MAGEA1, CHST13, BAAT, PRR9, F7, USH1C, GLYAT, UGT2B15, PEPD, SLC17A3, PDX1, PKLR, TRIM15, MUC5B, TF, SLC38A3, G6PC1, AMBP, SLCO1B1, AZGP1P1, SLC17A1, PROC, RP11-299H22.4, RP11-740C1.2,
REEP6, CHST8, UGT2B11, ECHS1, TM4SF4, CYP4F11, HPN, GABRA5, BDKRB2, KCNU1, HABP2, NR0B2, UGT2B4, RAB17, KRT17P4, RP11-545J16.1, ABCG5, GMDS, SLC2A2, A1BG, ETNPPL, CLDN14, SLC51A, SLC25A15, HGD,
LYPD1, SLC27A5, F5, CYP4A22, SCCPDH, GUCA2B, AC007326.9, CAMSAP3, AZGP1P2, TRIM55, GSTA7P, RP11-405A12.1, C9orf57, APOC4-APOC2, CLRN3, RP11-468N14.3, A1CF, AKR7A3, RPL39P, DMRTA1, ASGR2, AC009963.3, UGT2A3, C4BPB, DCDC2,
CNTFR, CYP4F12, ARSL, MTND4P19, BDKRB1, CTD-2108O9.4, GPR37, CHAC1, SLC25A10, RNF128, NAT8, ACMSD, HRG, GATA4, CYP2C8, SERPINA11, ABCC2, SMOC1, C6, MUC13, RP11-134C1.1, APOA2, TM7SF2, ZMYND15, CHRDL2,
ITIH2, C3P1, ZNF444P1, CCND2P1, RP11-299H22.3, CYP4F2, KCNE4, CFHR4, SRD5A2, MOGAT1, OAT, F12, SHD, PAH, ORM2, RP11-404P21.9, PGLYRP2, BTBD16, DOK4, DGCR5, STAP2, CYP4F3, ASL, PLIN5, RP11-255M6.1,
PCK1, SYT9, SLC22A10, STBD1, GPT2, GC, EHHADH, MT1P1, RP11-400G3.5, HNF1A, CCT8P1, HAO1, COL5A3, GBA3, TTPA, POR, SLC33A2, CTH, CRCP, MPND, OSGIN1, C2, VENTXP3, CXCL16, CYP3A5,
MPST, CYP2C18, BAIAP2L1, CYP4A11, AGR2, TSKU, PLA2G12B, HNF4G, RP11-248E9.7, CREB3L1, SPINK14, ITIH4, SLC25A18, PCK2, SLC6A12, RPL7P60, RP5-991C6.2, SLC22A1, RIDA, APOC1, MT1G, CYP2C9, AP000445.1, FXYD2, ASS1
